Gene set: PMC4196925-pone.0109760.s005.xlsx-Supp Table 1 Genes In Immune mo-TCF12 Mod TCF12
Species: Homo sapiens
Database: Enrichr library Rummagene transcription factors
Study: PMC4196925
Set type: gene sets mined from supplementary tables of open-access papers
Resource: https://rummagene.com/

Genes (96):
- ALG13 (ALG13 UDP-N-acetylglucosaminyltransferase subunit)
- ANGEL1 (angel homolog 1)
- ANKRD13C (ankyrin repeat domain 13C)
- ARFGEF2 (ARF guanine nucleotide exchange factor 2)
- ASCC3 (activating signal cointegrator 1 complex subunit 3)
- CCDC91 (coiled-coil domain containing 91)
- CILK1 (ciliogenesis associated kinase 1)
- CIZ1 (CDKN1A interacting zinc finger protein 1)
- CLOCK (clock circadian regulator)
- CTPS2 (CTP synthase 2)
- CUL5 (cullin 5)
- DCTD (dCMP deaminase)
- DHX33 (DEAH-box helicase 33)
- DIS3L (DIS3 like exosome 3'-5' exoribonuclease)
- DLAT (dihydrolipoamide S-acetyltransferase)
- DLG1 (discs large MAGUK scaffold protein 1)
- DNAJC11 (DnaJ heat shock protein family (Hsp40) member C11)
- DTWD1 (DTW motif tRNA-uridine aminocarboxypropyltransferase 1)
- FAAP100 (FA core complex associated protein 100)
- FBXO25 (F-box protein 25)
- FER (FER tyrosine kinase)
- FUBP3 (far upstream element binding protein 3)
- GDAP1 (ganglioside induced differentiation associated protein 1)
- GTF3C3 (general transcription factor IIIC subunit 3)
- GUF1 (GTP binding elongation factor GUF1)
- HACD2 (3-hydroxyacyl-CoA dehydratase 2)
- HACE1 (HECT domain and ankyrin repeat containing E3 ubiquitin protein ligase 1)
- HAUS2 (HAUS augmin like complex subunit 2)
- HDAC6 (histone deacetylase 6)
- HECTD1 (HECT domain E3 ubiquitin protein ligase 1)
- HMGXB3 (HMG-box containing 3)
- ICE2 (interactor of little elongation complex ELL subunit 2)
- INO80 (INO80 complex ATPase subunit)
- IPO9 (importin 9)
- KDM4C (lysine demethylase 4C)
- KIAA1191 (KIAA1191)
- KTN1 (kinectin 1)
- LARP1B (La ribonucleoprotein 1B)
- LRIG2 (leucine rich repeats and immunoglobulin like domains 2)
- LTV1 (LTV1 ribosome biogenesis factor)
- MAN1A2 (mannosidase alpha class 1A member 2)
- MAPKAPK5 (MAPK activated protein kinase 5)
- MATR3 (matrin 3)
- MBNL2 (muscleblind like splicing regulator 2)
- MBTPS1 (membrane bound transcription factor peptidase, site 1)
- MRPL42 (mitochondrial ribosomal protein L42)
- MTA1 (metastasis associated 1)
- MTIF2 (mitochondrial translational initiation factor 2)
- NAA15 (N-alpha-acetyltransferase 15, NatA auxiliary subunit)
- NNT (nicotinamide nucleotide transhydrogenase)
- NSD2 (nuclear receptor binding SET domain protein 2)
- NUCLEOLIN (nucleolin multifunctional protein)
- OTUD4 (OTU deubiquitinase 4)
- PANK3 (pantothenate kinase 3)
- PDHX (pyruvate dehydrogenase complex component X)
- PDS5A (PDS5 cohesin associated factor A)
- PDSS2 (decaprenyl diphosphate synthase subunit 2)
- PDXDC1 (pyridoxal dependent decarboxylase domain containing 1)
- PDXDC2P (pyridoxal dependent decarboxylase domain containing 2, pseudogene)
- PIGO (phosphatidylinositol glycan anchor biosynthesis class O)
- PITRM1 (pitrilysin metallopeptidase 1)
- POLA1 (DNA polymerase alpha 1, catalytic subunit)
- POLR3D (RNA polymerase III subunit D)
- PRDM15 (PR/SET domain 15)
- PYROXD1 (pyridine nucleotide-disulphide oxidoreductase domain 1)
- R3HDM1 (R3H domain containing 1)
- RAD50 (RAD50 double strand break repair protein)
- RBM41 (RNA binding motif protein 41)
- RBMX (RNA binding motif protein X-linked)
- SETD1A (SET domain containing 1A, histone lysine methyltransferase)
- SHLD2 (shieldin complex subunit 2)
- SIK2 (salt inducible kinase 2)
- SKIC3 (SKI3 subunit of superkiller complex)
- SLC25A36 (solute carrier family 25 member 36)
- SLC35B4 (solute carrier family 35 member B4)
- SMC5 (structural maintenance of chromosomes 5)
- SRFBP1 (serum response factor binding protein 1)
- SS18 (SS18 subunit of BAF chromatin remodeling complex)
- TBCK (TBC1 domain containing kinase)
- TCERG1 (transcription elongation regulator 1)
- TCF12 (transcription factor 12)
- TGFBRAP1 (transforming growth factor beta receptor associated protein 1)
- THOC2 (THO complex subunit 2)
- TRIM44 (TRIM family member 44)
- TRMT44 (tRNA methyltransferase 44 homolog)
- TRPM7 (transient receptor potential cation channel subfamily M member 7)
- TULP4 (TUB like protein 4)
- UBE3A (ubiquitin protein ligase E3A)
- UFL1 (UFM1 specific ligase 1)
- UFM1 (ubiquitin fold modifier 1)
- UPRT (uracil phosphoribosyltransferase homolog)
- WDR36 (WD repeat domain 36)
- XPA (XPA, DNA damage recognition and repair factor)
- ZC3H14 (zinc finger CCCH-type containing 14)
- ZC3H7B (zinc finger CCCH-type containing 7B)
- ZNF280D (zinc finger protein 280D)
